Tamias quadrimaculatus: curated Gene Ontology annotations
Source: UniProt-GOA
Evidence codes: ISS sequence or structural similarity

cytochrome-c oxidase activity (molecular function, GO:0004129)
- MT-CO2 (Cytochrome c oxidase subunit 2): enables, ISS; contributes to, ISS

mitochondrial inner membrane (cellular component, GO:0005743)
- MT-CO2: located in, ISS
- MT-CYB (Cytochrome b): located in, ISS

respiratory chain complex IV (cellular component, GO:0045277)
- MT-CO2: part of, ISS
